# Brd3 (bromodomain containing 3)

Organism: Mus musculus
Source: TFLink, small- and large-scale evidence

Targets (483):
Atg2b, Ndufs2, Tmem230, Ilrun, Uba6, Pinx1, Grk4, Prelid1, Rnf220, Mcrs1, Fuca1, Gm10722, Max, Tex30, Snf8, Mical2, Pitpnb, Arf4, Mms22l, Grb2, Mff, Eif2ak1, Nop14, H4c1, Igsf9,
Rpl7a, H2ac8, Ccdc181, Mcm2, Tnfsf13, H1f3, Cyb5rl, Cnot8, Gpatch11, Wipf2, Colgalt1, Kif15, Uqcr11, Smpd4, Setdb2, C3, Hmbox1, Smarcd2, Stmn1, Ptma, Tmem25, Dusp11, Mcpt8, Phf7, Sf3a3,
Pde4dip, Nsmf, Arpc5l, Cox7a1, Ints8, Zfpl1, Kif18a, Commd9, Aasdhppt, Dad1, Ss18l2, Limk2, Ltn1, Cdc37, Gm10719, Cpt2, Gm11175, Kiaa0895, Ptprn2, Pnkd, Cox15, Vps52, Mettl14, Col1a1, Mtnd2,
Rock1, Poldip3, Cggbp1, Mtch1, Adrb2, Rfc2, Kcnt1, Nos2, Cux1, Acadm, Slc29a3, Unc50, Papss1, Fbxl19, Fkbp2, Clcc1, Papolg, Trap1, Spsb1, Tpra1, Anapc10, Mrpl37, Gen1, Rsu1, Dmwd,
Avpi1, Slx4, Pter, Aff1, Ppp1r8, Sf3b2, Ttc1, Epg5, Rbm19, Gse1, Srgn, Pierce2, Abhd4, Rbpj, Cgas, Cops9, Wdfy4, Ppdpf, 3110070M22Rik, Ddx17, Ints9, Prr14l, Flnb, Mus81, Cdk18,
Cdc25c, Nsun3, Nat10, H2ac7, Kmt2a, Aars2, Ddx21, Irf2, Vdr, Supt4a, Cog8, Pdcd11, Tti2, Ctnnbl1, Rpl6, Alg9, Dnajc24, Trpm8, Tmem135, Gle1, Adam8, Napepld, Cd37, H2ac23, Coa6,
Prkrip1, Hspa9, Lsm2, Hjurp, Brd10, H2ac6, Ptgr2, G3bp2, Ano7, Scamp2, Wdr45b, Atp13a1, Gskip, Ubiad1, Myl6, Utp6, B4galt3, Tmem183a, Ube3b, Ddx42, Fancl, Mapk8ip3, Coa8, Dis3, Plxnb2,
Etf1, Nme3, Pop4, Atp5mk, Rab24, Cox16, Itpr3, Cab39l, Coa5, Bpi, Ppp1r15b, Lactb2, Sap30bp, Abtb1, Smad6, Ccpg1, Gcdh, Snx8, Adat1, Bap1, Recql5, Dhdds, H2ac22, Gm10717, Adgrg3,
Dcakd, Tmx1, Crybg2, Phf19, Vrk3, Surf2, Shoc2, Rsrc2, Tut7, Chmp7, Gadd45g, Tbc1d22b, Gpr157, Gfod2, Hspa14, Ccny, Exosc4, Mtmr6, Hist1h2ap, Dtymk, Exosc5, Orc5, Rtf2, Rida, Gm21738,
Sugct, Wipi2, Hk1, Zfand1, Rps27, Eml4, Zfp318, Cdca5, Mrps35, Cdnf, Kifap3, Rsl1d1, Nup93, Wdtc1, Anapc5, Ankzf1, Fbf1, Eif3l, Meiob, Aamp, Slc39a1, Gm26965, Washc2, Alyref2, Pigf,
Bag5, Rab14, Pet117, Ggnbp1, Calr, Entpd3, Cript, Anxa11, H2bc7, Jag1, Mtbp, Cebpzos, Herpud1, Sh3gl1, Atp5mj, Tent5a, Eed, Ufsp1, Bckdha, Neil3, Usp47, Nsa2, Apmap, Cisd1, Zfp473,
Snx4, Zfp719, Sub1, Grhpr, Acad11, Gtf3c6, Mlxipl, Sft2d1, Golga7, Zfp696, Timcc, Mfap3, Chd2, Irx3, Zfp87, Mtmr3, Gatd3a, Hlx, Lss, Rpl23, Trpm2, Kat14, Tex14, Surf1, Lmf1,
Vps35l, Erln, Snupn, Ccar1, Mrpl13, Zkscan8, Tmem267, Asb1, Kifc1, Poli, Ccdc17, Pafah2, Ctdsp1, Capn3, Rps14, Ccp110, Tmem87a, Fam8a1, Scarb1, Atg14, Taf5, Diaph1, Zfp457, Bmal2, Ndufb5,
Aunip, Rdm1, Abce1, Atg9a, Mpv17, Nup133, Fam220a, Acaa1a, Tspo, Pdss1, Twf2, Kctd10, Cdadc1, Mkrn2, Amn1, Ccdc174, Dgkz, Gfm2, Vps28, Fxr2, Apoc1, Akirin2, Rell1, Rps13, Kbtbd3,
Qtrt2, Mtmr14, Scfd1, Mtnd1, Cs, Cdc42bpg, Miga2, Fam114a2, Ptbp1, Szt2, Gm11168, Cyb5r4, Ufm1, Gosr1, Pithd1, Szrd1, Ccdc97, Nsun6, Mtnd5, Kiz, Uqcc1, Ostc, Mrm3, Heatr5b, Eapp,
Lrrc40, Med28, Mknk2, Dux, Grcc10, Cdk5rap2, Coro7, Mst1, Ipo9, Lrpap1, Cdk20, Paip2, Serhl, Traip, Dcp1a, Cox17, Ndor1, Mpp4, Farsa, Mettl15, Pxn, Osgin1, Nfkbiz, Nelfcd, Spint2,
3300002I08Rik, Ganc, Sesn2, Aak1, Rpl10a, Pik3r1, Med8, Arl5b, Pomp, Eprs1, H2ac15, Brd8, Ccdc191, Fbxw7, Midn, Fbxl2, Pi4kb, Helb, Rab13, Tmem217, Taf13, H2ac11, Copg1, Dnajc16, Med22,
Gm9949, Lmbr1, Vps33a, Il6st, Cpsf6, Pepd, Mcoln1, Itpkc, Ffar4, Kntc1, Cdpf1, Rrm2b, Metap1d, Glod4, Snx14, Kif20a, Gm10720, Ccdc47, Sh3bp2, Washc1, Zbtb9, Rpn1, H2ac4, Zfp866, Smad4,
Baz1a, Necap2, Arhgap21, Gm10715, Dus1l, Rpl7l1, Fosb, Dimt1, Gm17535, Kri1, Gins2, Ccdc12, H2bc4, Tomm7, Lnpk, Arf2, Tfrc, Magohb, Mplkip, M6pr, Polr2k, Ing1, Med6, Lcn2, Mturn,
Irak2, Cmtm6, Fam98a, Tlcd1, Mcur1, H2ac13, Psen1, Rnf123
